type 2 orexin receptor binding
Sus scrofa, Gene Ontology annotations

Binding to a type 2 orexin receptor.

Identifier: GO:0031772
Synonyms: OX2 orexin receptor binding; type 2 hypocretin receptor binding
Parent terms: is a orexin receptor binding
Aspect: molecular function
Evidence codes: IBA biological aspect of ancestor

Genes annotated directly (1):
- HCRT (hypocretin neuropeptide precursor): enables, IBA
